GO term: positive regulation of DNA endoreduplication
Species: Mus musculus
Database: Gene Ontology annotations
Description: Any process that activates or increases the frequency, rate or extent of DNA endoreduplication.
Identifier: GO:0032877
Synonyms: positive regulation of DNA endoreplication; positive regulation of DNA re-duplication; up regulation of DNA endoreduplication; up-regulation of DNA endoreduplication; upregulation of DNA endoreduplication
Parent terms: is a regulation of DNA endoreduplication; is a positive regulation of cell cycle process; is a positive regulation of DNA-templated DNA replication
Regulates: positively regulates DNA endoreduplication
Aspect: biological process
Evidence codes: IEA electronic annotation; IMP mutant phenotype

Genes annotated directly (2):
- E2f8 (E2F transcription factor 8): involved in, IMP PMID:23064264; IMP PMID:23064266; IEA
- E2f7 (E2F transcription factor 7): involved in, IMP PMID:23064266; IEA
